Organism: Mus musculus
Source: Gene Ontology annotations
Aspect: molecular function
Evidence codes: IDA direct assay; IEA electronic annotation; ISO sequence orthology; ISS sequence or structural similarity

Genes annotated directly (4):
- Grin3a (glutamate receptor ionotropic, NMDA3A): enables, ISS; ISO; IEA
- Shmt1: enables, IEA; ISO
- Grm7 (glutamate receptor, metabotropic 7): enables, IEA; ISO
- Thnsl2 (threonine synthase-like 2 (bacterial)): enables, IDA PMID:17034760

GO term: serine binding
Binding to 2-amino-3-hydroxypropanoic acid.
Identifier: GO:0070905
Synonyms: Ser binding
Parent terms: is a amino acid binding; is a carboxylic acid binding; is a cation binding
